Organism: Homo sapiens
Source: Enrichr library GO Molecular Function 2026
Set type: genes annotated to a Gene Ontology molecular function
Resource: http://www.geneontology.org/

Genes (15):
ABCC9, ACTN2, AKAP9, AKT1, ANK2, ANK3, FHL1, LRRC26, LRRC38, LRRC52, LRRC55, NHERF1, PRKACA, RANGRF, SMDT1

Gene set: Channel Activator Activity (GO:0099103)
